GO term: activin receptor complex
Species: Mus musculus
Database: Gene Ontology annotations
Description: A protein complex that acts as an activin receptor. Heterodimeric activin receptors, comprising one Type I activin receptor and one Type II receptor polypeptide, and heterotrimeric receptors have been observed.
Identifier: GO:0048179
Parent terms: is a plasma membrane signaling receptor complex; is a serine/threonine protein kinase complex
Aspect: cellular component
Evidence codes: IBA biological aspect of ancestor; IEA electronic annotation; ISO sequence orthology; ISS sequence or structural similarity

Genes annotated directly (3):
- Acvr1 (activin A receptor, type 1): part of, ISO; IEA
- Acvr1b (activin A receptor, type 1B): part of, IBA; IEA; ISO
- Acvr1c (activin A receptor, type IC): part of, ISS; IBA; ISO; IEA

Genes annotated directly: part of, IBA (4):
- Acvr2a (activin receptor IIA)
- Tgfbr2 (transforming growth factor, beta receptor II)
- Acvr2b (activin receptor IIB)
- Tgfbr1 (transforming growth factor, beta receptor I)
